# bicarbonate transmembrane transporter activity

Organism: Homo sapiens
Source: Gene Ontology annotations
Aspect: molecular function
Evidence codes: IBA biological aspect of ancestor; IDA direct assay; IEA electronic annotation; IMP mutant phenotype; ISS sequence or structural similarity; TAS traceable author statement

Enables the transfer of bicarbonate from one side of a membrane to the other. Bicarbonate is the hydrogencarbonate ion, HCO3-.

Genes annotated directly (10):
- BEST1 (bestrophin 1): enables, TAS
- CFTR (CF transmembrane conductance regulator): enables, IDA PMID:15010471; IDA PMID:19019741; ISS; IEA
- SLC26A10P (solute carrier family 26 member 10, pseudogene): enables, IBA
- SLC26A3 (solute carrier family 26 member 3): enables, ISS; IEA
- SLC26A6 (solute carrier family 26 member 6): enables, IDA PMID:12444019; IDA PMID:15990874
- SLC26A7 (solute carrier family 26 member 7): enables, IEA; ISS PMID:12736153
- SLC4A1 (solute carrier family 4 member 1 (Diego blood group)): enables, IDA PMID:24121512; IEA
- SLC4A11 (solute carrier family 4 member 11): enables, IDA PMID:15525507; IBA
- SLC4A3 (solute carrier family 4 member 3): enables, IMP (occurs in plasma membrane) PMID:29167417
- SLC4A8 (solute carrier family 4 member 8): enables, IDA PMID:11133997

Further genes annotated to more specific terms (22):
SLC26A2, SLC39A6, BEST4, SLC39A14, BEST2, SLC26A1, SLC39A5, SLC39A4, SLC26A5, SLC4A2, SLC26A8, SLC4A4, SLC4A10, SLC4A7, SLC4A5, SLC39A10, SLC39A8, SLC4A9, SLC26A9, SLC39A12, SLC26A4, SLC26A11

Identifier: GO:0015106
Synonyms: hydrogencarbonate transmembrane transporter activity
Parent terms: is a transmembrane transporter activity
Child terms with annotated genes: sulfate:bicarbonate antiporter activity (2); monoatomic cation:bicarbonate symporter activity (13); bicarbonate:monoatomic anion antiporter activity (16); bicarbonate channel activity (3)
